Organism: Mus musculus
Source: Alliance of Genome Resources disease annotations
Evidence codes: IEA electronic annotation; TAS traceable author statement

Associated genes (53):
- Abcc4 (ATP-binding cassette, sub-family C member 4): implicated via orthology, IEA based on Cftr (Dme)
- Bbs9 (Bardet-Biedl syndrome 9): implicated via orthology, IEA based on BBS9 (Hsa)
- Bmp15 (bone morphogenetic protein 15): implicated via orthology, IEA based on BMP15 (Hsa)
- Ctbp1 (C-terminal binding protein 1): implicated via orthology, IEA based on CtBP (Dme)
- Ctbp2 (C-terminal binding protein 2): implicated via orthology, IEA based on CtBP (Dme)
- Diaph2 (diaphanous related formin 2): implicated via orthology, IEA based on DIAPH2 (Hsa)
- Dis3 (DIS3 homolog, exosome endoribonuclease and 3'-5' exoribonuclease): implicated via orthology, IEA based on DIS3 (Hsa), DIS3 (Sce), Dis3 (Dme)
- Dmrt1 (doublesex and mab-3 related transcription factor 1): implicated via orthology, IEA based on dmrt93B (Dme)
- Dmrtb1 (DMRT-like family B with proline-rich C-terminal, 1): implicated via orthology, IEA based on dmrt93B (Dme)
- Dmrtc1a (DMRT-like family C1a): implicated via orthology, IEA based on dmrt93B (Dme)
- Dmrtc1b (DMRT-like family C1b): implicated via orthology, IEA based on dmrt93B (Dme)
- Dmrtc2 (doublesex and mab-3 related transcription factor like family C2): implicated via orthology, IEA based on dmrt93B (Dme)
- Exo1 (exonuclease 1): implicated via orthology, IEA based on EXO1 (Sce)
- Exosc10 (exosome component 10): implicated, TAS PMID:36923944
- Fanca (Fanconi anemia, complementation group A): implicated via orthology, IEA based on FANCA (Hsa)
- Fancf (Fanconi anemia, complementation group F): implicated, TAS (Fancf<tm1Nki>) PMID:21915857
- Kash5 (KASH domain containing 5): implicated via orthology, IEA based on KASH5 (Hsa)
- Kmt2d (lysine (K)-specific methyltransferase 2D): implicated via orthology, IEA based on trr (Dme)
- Meiob (meiosis specific with OB domains): implicated via orthology, IEA based on MEIOB (Hsa)
- Mga (MAX gene associated): implicated via orthology, IEA based on MGA (Hsa)
- Mlh1 (mutL homolog 1): implicated via orthology, IEA based on MLH1 (Sce)
- Mov10 (Mov10 RISC complex RNA helicase): implicated via orthology, IEA based on armi (Dme)
- Mov10l1 (Mov10 like RISC complex RNA helicase 1): implicated via orthology, IEA based on armi (Dme)
- Mrpl50 (mitochondrial ribosomal protein L50): implicated via orthology, IEA based on mRpL50 (Dme)
- Mrps22 (mitochondrial ribosomal protein S22): implicated via orthology, IEA based on mRpS22 (Dme)
- Msh2 (mutS homolog 2): implicated via orthology, IEA based on MSH2 (Sce)
- Msh4 (mutS homolog 4): implicated via orthology, IEA based on MSH4 (Hsa)
- Msh5 (mutS homolog 5): implicated via orthology, IEA based on MSH5 (Sce)
- Msh6 (mutS homolog 6): implicated via orthology, IEA based on MSH6 (Sce)
- Mtch1 (mitochondrial carrier 1): implicated via orthology, IEA based on Mtch (Dme)
- Mtch2 (mitochondrial carrier 2): implicated via orthology, IEA based on Mtch (Dme)
- Npm1 (nucleophosmin 1): implicated via orthology, IEA based on Nlp (Dme)
- Npm2 (nucleophosmin/nucleoplasmin 2): implicated via orthology, IEA based on Nlp (Dme)
- Npm3 (nucleoplasmin 3): implicated via orthology, IEA based on Nlp (Dme)
- Piwil1 (piwi-like RNA-mediated gene silencing 1): implicated via orthology, IEA based on piwi (Dme)
- Piwil4 (piwi-like RNA-mediated gene silencing 4): implicated via orthology, IEA based on piwi (Dme)
- Polg (polymerase (DNA directed), gamma): implicated via orthology, IEA based on POLG (Hsa)
- Polr3h (polymerase (RNA) III (DNA directed) polypeptide H): implicated, TAS (Polr3h<em2Cfe>) PMID:30830215
- Rad51 (RAD51 recombinase): implicated via orthology, IEA based on RAD51 (Sce)
- Rnf111 (ring finger protein 111): implicated, TAS (Rnf111<em1Fzh>) PMID:38874713; TAS (Rnf111<em2Fzh>) PMID:38874713
- Spata22 (spermatogenesis associated 22): implicated via orthology, IEA based on SPATA22 (Hsa)
- Sycp2l (synaptonemal complex protein 2-like): implicated via orthology, IEA based on SYCP2L (Hsa)
- Trp63 (transformation related protein 63): implicated via orthology, IEA based on TP63 (Hsa)
- Usp17la (ubiquitin specific peptidase 17-like A): implicated via orthology, IEA based on scny (Dme)
- Usp17lb (ubiquitin specific peptidase 17-like B): implicated via orthology, IEA based on scny (Dme)
- Usp17lc (ubiquitin specific peptidase 17-like C): implicated via orthology, IEA based on scny (Dme)
- Usp17ld (ubiquitin specific peptidase 17-like D): implicated via orthology, IEA based on scny (Dme)
- Usp17le (ubiquitin specific peptidase 17-like E): implicated via orthology, IEA based on scny (Dme)
- Usp36 (ubiquitin specific peptidase 36): implicated via orthology, IEA based on scny (Dme)
- Usp42 (ubiquitin specific peptidase 42): implicated via orthology, IEA based on scny (Dme)
- Vcp (valosin containing protein): implicated via orthology, IEA based on TER94 (Dme)
- Wdr33 (WD repeat domain 33): implicated via orthology, IEA based on Wdr33 (Dme)
- Xpo5 (exportin 5): implicated via orthology, IEA based on XPO5 (Hsa)

Shown not to apply (1):
- Helq (helicase, POLQ-like): not implicated, TAS (Helq<em1Eljt>) PMID:38540391

Further genes annotated to more specific terms (17):
Foxl2, Nr5a1, Syce1, Stag3, Fmr1, Nobox, 4930447C04Rik, Ercc6, Fancm, Xrcc2, Bnc1, Hsf2bp, Hfm1, Gdf9, Figla, Mcm8, Pof1b

Disease: primary ovarian insufficiency
An ovarian disease where ovaries do not produce estrogen despite high levels of circulating gonadotropins in women under 40.
Identifier: DOID:5426
Synonyms: gonadotropin resistant ovary syndrome; INHERITED PRIMARY OVARIAN FAILURE; POF; premature ovarian failure; premature ovarian insufficiency; resistant ovary syndrome
Parent terms: is a Primary Ovarian Failure
Child terms with annotated genes: primary ovarian insufficiency 1 (1); primary ovarian insufficiency 2A (1); primary ovarian insufficiency 2B (1); primary ovarian insufficiency 3 (1); primary ovarian insufficiency 5 (1); primary ovarian insufficiency 6 (1); primary ovarian insufficiency 7 (1); primary ovarian insufficiency 8 (1); primary ovarian insufficiency 9 (1); primary ovarian insufficiency 10 (1); primary ovarian insufficiency 11 (1); primary ovarian insufficiency 12 (1); primary ovarian insufficiency 13 (1); primary ovarian insufficiency 14 (1); primary ovarian insufficiency 15 (1); primary ovarian insufficiency 16 (1); primary ovarian insufficiency 17 (1); primary ovarian insufficiency 18 (1); primary ovarian insufficiency 19 (1)
